positive regulation of neuron projection development
Homo sapiens, Gene Ontology annotations

Any process that increases the rate, frequency or extent of neuron projection development. Neuron projection development is the process whose specific outcome is the progression of a neuron projection over time, from its formation to the mature structure. A neuron projection is any process extending from a neural cell, such as axons or dendrites (collectively called neurites).

Identifier: GO:0010976
Parent terms: is a regulation of neuron projection development; is a positive regulation of cell projection organization
Regulates: positively regulates neuron projection development
Child terms with annotated genes: positive regulation of dendritic spine morphogenesis (18); positive regulation of neuron projection regeneration (8); positive regulation of dendrite development (15); positive regulation of axon guidance (3)
Aspect: biological process
Evidence codes: IBA biological aspect of ancestor; IC inferred by curator; IDA direct assay; IEA electronic annotation; IGI genetic interaction; IMP mutant phenotype; ISS sequence or structural similarity

Genes annotated directly (54):
- LRRC7 (leucine rich repeat containing 7): involved in, IBA
- ALKAL1 (ALK and LTK ligand 1): involved in, IDA PMID:26418745
- SCARF1 (scavenger receptor class F member 1): involved in, ISS; IBA; IEA
- ALKAL2 (ALK and LTK ligand 2): involved in, IDA PMID:26418745; IDA PMID:30061385
- BDNF (brain derived neurotrophic factor): involved in, ISS (occurs in sensory neuron of dorsal root ganglion); IEA
- CX3CL1 (C-X3-C motif chemokine ligand 1): involved in, ISS (occurs in neuron of the dorsal spinal cord; occurs in dorsal root ganglion)
- STMN2 (stathmin 2): involved in, IDA PMID:18452648; IDA PMID:21215777
- EP300 (EP300 lysine acetyltransferase): involved in, IDA PMID:27256286
- PLXNB2 (plexin B2): involved in, IDA (occurs in cerebellar neuron) PMID:16122393
- PTK6 (protein tyrosine kinase 6): involved in, IMP PMID:17910947
- STYXL1 (serine/threonine/tyrosine interacting like 1): involved in, IMP PMID:29250526
- PRKD1 (protein kinase D1): involved in, IMP PMID:19211839
- FUT9 (fucosyltransferase 9): involved in, IMP PMID:23000574
- ABL2 (ABL proto-oncogene 2, non-receptor tyrosine kinase): involved in, IMP PMID:17910947
- SCN1B (sodium voltage-gated channel beta subunit 1): involved in, ISS (occurs in cerebellar granule cell)
- PTK7 (protein tyrosine kinase 7 (inactive)): involved in, IMP PMID:17910947
- MIR133B (microRNA 133b): involved in, IDA (occurs in hippocampal neuron) PMID:27412702
- LYN (LYN proto-oncogene, Src family tyrosine kinase): involved in, IMP PMID:17910947
- ARF6 (ARF GTPase 6): involved in, IDA PMID:36250347
- RIT2 (Ras like without CAAX 2): involved in, IGI with UniProtKB:Q5BJQ5 PMID:16157584; ISS; IBA; IEA
- APBB1 (amyloid beta precursor protein binding family B member 1): involved in, IDA PMID:36250347
- MDK (midkine): involved in, IDA PMID:12084985; IMP PMID:15466886
- FBXO38 (F-box protein 38): acts upstream of or within, IDA PMID:24207122
- CAMK1 (calcium/calmodulin dependent protein kinase I): involved in, IDA PMID:17442826
- ATP1B2 (ATPase Na+/K+ transporting subunit beta 2): involved in, ISS (occurs in cerebellar neuron; happens during neonate stage); IEA
- LTK (leukocyte receptor tyrosine kinase): involved in, IMP PMID:17910947
- RETREG3 (reticulophagy regulator family member 3): involved in, IMP PMID:23939472
- PRKCI (protein kinase C iota): involved in, IMP PMID:10467349; IDA PMID:36250347
- DMD (dystrophin): involved in, IMP PMID:15149856; IEA
- BCL11A (BCL11 transcription factor A): involved in, IDA PMID:19616629
- SERPINI1 (serpin family I member 1): involved in, ISS (occurs in neuron of the dorsal spinal cord; occurs in dorsal root ganglion)
- MARK2 (microtubule affinity regulating kinase 2): involved in, IDA PMID:12429843
- CBFA2T2 (CBFA2/RUNX1 partner transcriptional co-repressor 2): involved in, IDA PMID:19026687
- SCARB2 (scavenger receptor class B member 2): involved in, ISS (occurs in neuron of the dorsal spinal cord; occurs in dorsal root ganglion)
- PTK2B (protein tyrosine kinase 2 beta): involved in, IMP PMID:17910947
- TWF2 (twinfilin actin binding protein 2): involved in, IMP PMID:17910947; IBA
- PLK5 (polo like kinase 5 (inactive)): involved in, IDA PMID:21245385
- P3H1 (prolyl 3-hydroxylase 1): involved in, ISS (occurs in neuron of the dorsal spinal cord; occurs in dorsal root ganglion)
- FZD1 (frizzled class receptor 1): involved in, ISS (occurs in neuron of the dorsal spinal cord; occurs in dorsal root ganglion)
- NTRK1 (neurotrophic receptor tyrosine kinase 1): involved in, IDA PMID:15488758
- MIR431 (microRNA 431): involved in, ISS (occurs in hippocampal neuron); ISS (results in development of sensory neuron of dorsal root ganglion)
- S100A9 (S100 calcium binding protein A9): involved in, ISS (occurs in neuron of the dorsal spinal cord; occurs in dorsal root ganglion)
- PLXNB3 (plexin B3): involved in, IDA (occurs in cerebellar neuron) PMID:16122393
- INS (insulin): involved in, IC PMID:36250347
- EPHA3 (EPH receptor A3): involved in, IMP PMID:17910947
- FES (FES proto-oncogene, tyrosine kinase): involved in, IMP PMID:15302586
- APOE (apolipoprotein E): involved in, IDA (occurs in olfactory epithelium) PMID:23845000; IDA (part of regulation of cellular response to very-low-density lipoprotein particle stimulus) PMID:7592957; ISS (occurs in olfactory epithelium); IEA
- ZNF804A (zinc finger protein 804A): involved in, IMP (part of neural stem cell) PMID:27837918
- SETX (senataxin): involved in, IDA PMID:21576111
- MIR200C (microRNA 200c): involved in, ISS (part of response to amyloid-beta) PMID:28008308
- RET (ret proto-oncogene): involved in, IMP PMID:17910947
- NDNF (neuron derived neurotrophic factor): involved in, IDA PMID:20969804
- PLA2G3 (phospholipase A2 group III): involved in, IMP PMID:17868035; IEA
- RAPGEF1 (Rap guanine nucleotide exchange factor 1): involved in, IMP PMID:17724123; IBA

Genes annotated directly: involved in, IEA (27):
- ADNP (activity dependent neuroprotector homeobox)
- AMIGO1 (adhesion molecule with Ig like domain 1)
- ANKRD1 (ankyrin repeat domain 1)
- ANKRD27 (ankyrin repeat domain 27)
- ATF1 (activating transcription factor 1)
- ATP8A2 (ATPase phospholipid transporting 8A2)
- BAIAP2 (BAR/IMD domain containing adaptor protein 2)
- CDC50A (cell division cycle 50 P4-ATPase accessory subunit A)
- CFLAR (CASP8 and FADD like apoptosis regulator)
- DDX56 (DEAD-box helicase 56)
- DISC1 (DISC1 scaffold protein)
- EHD1 (EH domain containing 1)
- ENC1 (ectodermal-neural cortex 1)
- EPO (erythropoietin)
- FEZ1 (fasciculation and elongation protein zeta 1)
- FIG4 (FIG4 phosphoinositide 5-phosphatase)
- KAT2B (lysine acetyltransferase 2B)
- KATNB1 (katanin regulatory subunit B1)
- NCKIPSD (NCK interacting protein with SH3 domain)
- NFE2L2 (NFE2 like bZIP transcription factor 2)
- RGMA (repulsive guidance molecule BMP co-receptor a)
- RGS2 (regulator of G protein signaling 2)
- SERPINF1 (serpin family F member 1)
- SF3A2 (splicing factor 3a subunit 2)
- SHOC2 (SHOC2 leucine rich repeat scaffold protein)
- TNN (tenascin N)
- WASHC5 (WASH complex subunit 5)

Genes annotated directly: involved in, ISS (9):
- CAMK2B (calcium/calmodulin dependent protein kinase II beta)
- NPTN (neuroplastin)
- PTN (pleiotrophin)
- TENM3 (teneurin transmembrane protein 3)
- KIDINS220 (kinase D interacting substrate 220)
- RAPGEF2 (Rap guanine nucleotide exchange factor 2)
- MAGI2 (membrane associated guanylate kinase, WW and PDZ domain containing 2)
- NDRG4 (NDRG family member 4)
- SNX3 (sorting nexin 3)

Genes annotated directly: involved in, ISS; IEA (14):
ARHGAP35 ARSB AVIL CAMK1D DAB2IP DPYSL3 GPC2 ITGA6 NTRK2 PLPPR5 RAP1A RELN TOX WNT5A

Shown not to apply (1):
- NTRK1 : involved in, IDA PMID:15488758

Further genes annotated to more specific terms (35):
- PUM2 (pumilio RNA binding family member 2)
- CUX2 (cut like homeobox 2)
- PTPRD (protein tyrosine phosphatase receptor type D)
- MAPRE3 (microtubule associated protein RP/EB family member 3)
- CAPRIN1 (cell cycle associated protein 1)
- ABL1 (ABL proto-oncogene 1, non-receptor tyrosine kinase)
- MIR222 (microRNA 222)
- DBN1 (drebrin 1)
- SLC30A1 (solute carrier family 30 member 1)
- GPRASP3 (G protein-coupled receptor associated sorting protein family member 3)
- EZH2 (enhancer of zeste 2 polycomb repressive complex 2 subunit)
- TUBB2B (tubulin beta 2B class IIb)
- EPHB2 (EPH receptor B2)
- ZDHHC15 (zDHHC palmitoyltransferase 15)
- IL1RAPL1 (interleukin 1 receptor accessory protein like 1)
- PAFAH1B1 (platelet activating factor acetylhydrolase 1b regulatory subunit 1)
- STAU2 (staufen double-stranded RNA binding protein 2)
- ATOH7 (atonal bHLH transcription factor 7)
- CNTF (ciliary neurotrophic factor)
- LRP8 (LDL receptor related protein 8)
- VLDLR (very low density lipoprotein receptor)
- MIR221 (microRNA 221)
- BMPR1A (bone morphogenetic protein receptor type 1A)
- BMP7 (bone morphogenetic protein 7)
- BMP5 (bone morphogenetic protein 5)
- DHX36 (DEAH-box helicase 36)
- CAPRIN2 (caprin family member 2)
- ROBO3 (roundabout guidance receptor 3)
- SMAD1 (SMAD family member 1)
- COBL (cordon-bleu WH2 repeat protein)
- PACSIN1 (protein kinase C and casein kinase substrate in neurons 1)
- EEF2K (eukaryotic elongation factor 2 kinase)
- ALK (ALK receptor tyrosine kinase)
- KHDC3L (KH domain containing 3 like, subcortical maternal complex member)
- GRN (granulin precursor)
